Organism: Rattus norvegicus
Source: Gene Ontology annotations
Aspect: biological process
Evidence codes: IDA direct assay; IMP mutant phenotype

Genes annotated directly (2):
- Creb1 (cAMP responsive element binding protein 1): involved in, IMP PMID:19365572
- Ifng (interferon gamma): involved in, IDA PMID:10598324

Further genes annotated to more specific terms (57):
E2f1, Mfn2, Mtor, Cdkn2b, Mir125b2, Prkch, Egfr, Cysltr1, Mir221, Myc, Ntm, Iglon5, Cysltr2, Mir146a, Lta, Ufl1, Mir182, Ptn, Lyn, Myb, Igf1, Gfap, Rnf10, Sox10, Ascl2,
Plag1, Flt1, Runx2, Dicer1, Opcml, Atxn1, Idh2, Pmp22, Il6, Prkci, Ppp1cc, Cers2, Vim, Il1b, Abcc8, Etv5, Ptk2, Fgf9, Slc7a5, Adcyap1, Mir125b1, Fas, Tnf, Arrb2, Hes1,
Tspo, Nrg1, Ski, Notch1, Negr1, Mir222, Sox11

GO term: regulation of glial cell proliferation
Any process that modulates the frequency, rate or extent of glial cell proliferation.
Identifier: GO:0060251
Parent terms: is a regulation of cell population proliferation
Regulates: regulates glial cell proliferation
Child terms with annotated genes: regulation of Schwann cell proliferation (15); positive regulation of glial cell proliferation (33); negative regulation of glial cell proliferation (24)
